Vacuolar part
Homo sapiens, Enrichr library Jensen COMPARTMENTS

Set type: proteins located in a subcellular compartment
Resource: http://compartments.jensenlab.org/

Genes (698):
SLC7A14, HEXB, TMEM9, CHMP3, UBB, EGFR, UBAP1, FMOD, OSTM1, CD8B, VPS4A, MYL11, RMC1, BOK, PCYOX1L, GLB1, GGA1, ABCC10, IDUA, IRF7, INPP5B, WLS, SIDT2, AP3M1, VPS35,
IRGM, NEU4, RRAGD, LAMP1, ANPEP, RET, USP8, STARD3NL, SYT7, DTNBP1, MVB12B, CP, BCAN, FLOT1, PACSIN2, TAB3, CD74, UBC, CHMP2B, VCAN, HLA-B, MAP3K7, CLVS2, KREMEN2, AP4E1,
ATP6V0B, EPHB1, NAPA, SPPL2C, GBA1, ABCA2, VPS33B, DNAJC5, GNPNAT1, OSBPL11, WDR83, FZD5, TMEM192, NTRK2, GOSR2, PNPLA7, RBSN, ZFYVE9, NCAN, HLA-E, FASLG, ANXA2, VASN, UBAP1L, AP1G2,
OSBPL9, SORT1, HLA-DOB, SPG11, ZFYVE26, FIG4, SDC1, MAP1LC3A, RPTOR, AP2M1, RAB11B, ERBB2, VTA1, AZU1, CLCN6, SLC6A4, GPC4, MITD1, CD164, TMBIM1, TICAM1, EEF1A1, PLEKHF1, LRP1, LAMTOR2,
GALNS, LAMTOR5, PPT1, STX17, ARL8A, CCZ1, CD1C, RAB27A, GOPC, MRC1, NAPG, GNAI3, TMEM163, SLC22A17, ACP2, SLC30A3, RRAGB, SDC3, RAB8A, SGSH, TLR3, PDGFRB, AP1M2, AP1S3, GYG2,
GYG1, PLEKHB2, PLEKHF2, SMPD1, ATP6V1G2, PSEN1, NEU1, GNAQ, VPS50, GFAP, ACP3, MARCHF2, ATP6V0A1, SPNS3, GNB2, TRAPPC10, SNAP29, CLCN4, ZFYVE16, AP4S1, PGA4, MAN2B2, KIF13A, ATP6V0A4, SCAMP2,
TMEM106B, ZFYVE27, LDLR, CYB561A3, ATP6V1C2, ATP11C, ATP6V1G1, CTSV, WDFY3, GNAI1, ATG14, SNX13, GPC1, DEFA1, VPS8, GOLIM4, CD1A, DPP4, CLEC16A, HLA-G, GGA3, ANKRD27, SNX10, TPCN1, RAP2C,
AP5S1, IRAK2, PLA2G4B, TF, SLC49A4, ATP11A, PIP4P2, ARRB1, HSP90AB1, SLC26A11, ADAM30, TSPAN15, WASH4P, DEFA3, DCSTAMP, ATP6V0A2, WASHC2C, RPN2, TYRP1, WIPI1, RAB35, ATP6V1G3, RAB22A, PRF1, JAK2,
NDRG1, DAGLB, EHD1, HLA-DQA2, TMEM59, GRB14, UBA52, CHMP1A, BORCS8-MEF2B, MYO1B, SNX21, DAPK2, MICALL1, HGS, PLA2G4E, GM2A, APPL2, GPC2, SLC9A6, AP2A1, RAB11A, ENPP1, AP5B1, CHMP2A, RAB15,
ATP6V0D2, KCNH1, RAB5B, RAB10, PGA5, ATP6V1B1, TPCN2, MMGT1, SBF2, SLC29A3, AP2A2, BECN1, SPHK2, SLC15A4, PCYOX1, NDFIP2, STEAP2, DRAM2, RAB5A, CHMP4B, APPL1, ZFYVE28, HM13, FCGR1BP, SLC9A9,
AP3D1, TMEM9B, RAB27B, TRPM2, VMP1, CTNS, AP4B1, MCOLN1, MEAK7, MMD, LY96, HLA-F, VAC14, MTMR2, P2RX4, ATP6V1E1, HPS6, CLN5, SNX4, LRP6, RHOD, NAPSA, TRAF6, ATP9A, VPS33A,
RNF13, GABARAP, CTSH, RNASET2, VPS39, CALCOCO2, VPS41, EHD4, SLC48A1, TECPR1, ATP6V1C1, WNT3A, SNX1, CD1D, SNX5, OMD, SNX19, SNX18, NPC1, OGN, CTSF, ARF6, VAMP7, CSPG5, CLCN7,
ZDHHC2, PPT2, SLC36A1, M6PR, WDR11, CD1B, SNX17, PGA3, NTRK1, ARSB, ABCD4, CHMP4A, LAMP3, RAB11FIP2, ASAH1, SUN2, IRAK1, TMEM150C, ATP6V1B2, ACR, TAB1, SLC15A3, PLIN3, CLTC, CHMP5,
PRSS57, CD320, ACAP2, HLA-A, GABARAPL2, GPR143, LAMP2, DAB2, RAB14, C3W5P5, COMMD1, ANKFY1, SYT5, NSF, GABARAPL1, RCC2, THBD, APOB, GGA2, ELAPOR1, SPNS1, LDLRAD4, LEPROT, KERA, PIKFYVE,
VPS29, RAP2A, SPG21, DRAM1, LLGL1, TOM1L1, TBK1, NCF4, SNX27, SNAPIN, MAP1LC3B2, CAV1, RHEB, VPS36, RILP, CLVS1, HSPG2, ATG16L1, DIO3, GPC6, OCA2, KIAA0319, LAPTM5, RAB23, SLC66A1,
GPLD1, EPS15, HPSE, LITAF, TXNDC5, TSG101, TMEM79, EEA1, HGSNAT, SNF8, TGFBRAP1, GNB4, CLCN5, LNPEP, SPPL3, ABCB9, BORCS8, ANXA8L1, TLR8, DNAJC13, CTSA, SNX16, RAC1, SNX25, ZNRF2,
RAB13, SLC2A8, SH3GL3, HEXA, KXD1, AHNAK, SCARB1, SLC66A1LP, ACAP1, KIF16B, ATP6AP1, RRAGC, LMBRD1, CLIP3, PLBD2, SH3GL1, RAB2A, CFTR, HLA-C, FUCA1, TICAM2, CTSB, OSBPL1A, CD14, GAA,
SNX14, MAP1LC3B, TM6SF1, MARCHF3, AP2B1, BORCS6, PLD1, PRLR, RHOV, AP3B1, TCIRG1, EPHA8, LAMTOR3, LRP2, ATP6V0D1, PRAF2, EPHA4, STK11IP, VPS51, ABCA5, STEAP3, VPS37B, TBC1D5, AP1M1, STX8,
RAB11FIP3, SDC4, TMEM63A, STEAP1, SDC2, HSPA8, CCZ1B, NAGLU, CHMP4C, HSP90AA1, RUFY1, VPS37A, SYNDIG1, RRAGA, SLC17A5, ATP6V1D, AP5M1, MAP1LC3C, CLTA, GUSB, VPS25, APP, TM9SF2, MARCHF8, IRAK4,
SFTPC, SLC38A9, PLEKHM1, GPR137B, TMEM175, SLC11A2, PLA2G4F, PI4K2A, INPP5F, VPS4B, WDR41, RAB11FIP4, TM9SF1, ATP6V1A, NAPB, RABEPK, VPS52, VPS53, ATG9A, ANXA1, AP1S1, ARHGAP32, AGRN, DLD, ATG16L2,
NAAA, HLA-DMB, AMN, ATP6V0E2, PSAP, ATP6V0C, ANXA8, VTI1B, TLR4, ARL8B, TRIM23, OCRL, LTV1, GNB1, RFFL, ANXA6, BLOC1S1, ANTXR2, RAB12, SLC44A2, RPS27A, VPS16, BORCS7, DEPDC5, FCGR1A,
GABARAPL3, CTSK, SPACA7, ANTXR1, PIP4P1, CTSL, GNS, WDR44, IKBKE, VPS45, ABCB6, BGN, GLA, ATP6V1H, RAB21, BLOC1S2, DCN, SLA2, TAB2, IFI30, CD207, STX7, SCARB2, SLC9A7, IGF2R,
DEFA1B, ENPEP, ITM2B, FGD2, PRELP, MYD88, EHD3, ITM2C, LRRK2, HLA-DRB1, LUM, SNX2, STARD3, VPS37D, ATP11B, GPC5, MFSD12, SNX8, SNX20, MTOR, UBE2D3, HLA-DMA, TLR9, WASHC2A, HLA-DPB1,
SLC11A1, ATRAID, RHOB, MVB12A, LGMN, AP1G1, CYLC1, CHMP1B, GNA11, MYO7A, NCSTN, MIOS, SFTPB, TCN2, WASH6P, SLC39A4, BORCS5, EEF1A2, CHMP6, ULK1, IDS, GC, MANBA, SCAMP5, PMEPA1,
CD68, GALNTL5, B2M, HSD17B6, SPPL2A, ATP6V1F, PMEL, ECE1, VAMP8, PGAP6, EHD2, PML, STX12, EGF, RAB7A, TMEM138, SNX6, GPC3, ENTPD4, CLCN3, CLN3, VPS26A, VPS28, CUBN, ACAN,
CD63, TLR7, VTI1A, RAB5C, COL6A1, RAB17, NDFIP1, HLA-DOA, SH3GLB1, HLA-DPA1, ATP6V0E1, SCYL2, RAB11FIP5, INS, LAMTOR4, GALC, CD300LG, SLC26A7, TMEM184A, AP1S2, STAM2, ARSA, GDAP2, PARM1, BACE1,
STAM, CTSD, MARCHF9, VPS18, AP2S1, REP15, EVA1A, SLC30A2, CSPG4, HLA-DRB5, PLEKHM2, NSG2, E9PJC4, TMEM74, TMEM165, MARCHF1, SLC30A4, AP1B1, INSR, DKK1, CTSS, MFSD8, GLMP, HLA-DRA, TPP1,
CD1E, MYO6, IFITM3, SPNS2, MTMR4, TSPAN1, MAN2B1, AP4M1, CBLIF, CPTP, HYAL1, SNX3, RAP2B, ATP13A2, LAMP5, SLC12A4, SLC3A1, RDH14, VPS37C, SLC35F6, CHMP7, ABCA7, LAMTOR1
